GO term: somatic diversification of immunoglobulins
Species: Sus scrofa
Database: Gene Ontology annotations
Description: The somatic process that results in the generation of sequence diversity of immunoglobulins.
Identifier: GO:0016445
Synonyms: somatic diversification of antibodies
Parent terms: is a somatic diversification of immune receptors; part of immunoglobulin production
Child terms with annotated genes: somatic diversification of immunoglobulins involved in immune response (9); somatic hypermutation of immunoglobulin genes (8); somatic recombination of immunoglobulin gene segments (16)
Aspect: biological process
Evidence codes: IEA electronic annotation

Genes annotated directly (1):
- AICDA (activation induced cytidine deaminase): involved in, IEA

Further genes annotated to more specific terms (23):
BATF EXOSC3 EXOSC6 HMCES HSPD1 LIG4 MCM3AP MLH1 MSH2 MSH3 NFKBIZ NHEJ1 PCYT1A PMS2 POLQ PRKDC REV1 RNF8 SAMHD1 SANBR SMC2 SMC4 TCF3
